GO term: commitment complex
Species: Candida albicans SC5314
Database: Gene Ontology annotations
Description: A spliceosomal complex that is formed by association of the U1 snRNP with the 5' splice site of an unspliced intron in an RNA transcript.
Identifier: GO:0000243
Parent terms: is a U2-type spliceosomal complex
Aspect: cellular component
Evidence codes: IBA biological aspect of ancestor; IEA electronic annotation; ISO sequence orthology

Genes annotated directly (4):
- CAALFM_C104990CA (uncharacterized protein): part of, IEA
- CR_03190C_A: part of, ISO PMID:17956975
- PRP39 (Prp39p): part of, ISO PMID:17956975; IBA
- SNP1: part of, ISO PMID:17956975

Genes annotated directly: part of, IBA (4):
MUD2 PRP42 SMD1 SMD3
